Phenotype: chemical compound accumulation: decreased (squalene)
Species: Saccharomyces cerevisiae S288C
Database: Saccharomyces Genome Database phenotype annotations
Parent terms: is a chemical compound accumulation: decreased

Genes whose perturbation gives this phenotype (2):
- CAB1 (pantothenate kinase): reduction of function, classical genetics, minimal medium supplemented with 100 μm pantothenic acid | p, significant reduction in the levels of squalene compared to wt PMID:31409644
- ERG9 (bifunctional farnesyl-diphosphate farnesyltransferase/squalene synthase): conditional, classical genetics, permissive temperature (26°C) PMID:18636253
